Organism: Homo sapiens
Source: ChEA3 tissue library, lymphatic
Content: genes co-expressed with the factor in samples of this tissue

Co-expressed genes (300):
PKD2L1, CDH19, SFT2D3, RBMS3, MAB21L1, GABRA2, FTH1P20, FRRS1, FTH1P10, TBC1D12, FADS6, SLC27A1, RP11-117N2.2, PDILT, SYCP3, CRIPTOP5, MRO, RP11-46A10.6, CTBP2P8, STMN1P1, CBX3P9, RP11-261C10.8, KRT8P31, UNC93B3, OR14K1,
RP11-326E7.1, TBC1D3JP, ZFYVE9P1, TCEAL6, RP13-383K5.4, RP11-536C10.12, FABP5P11, MPRIPP1, RP11-472B18.1, CBX3P1, RP11-540D14.8, BUD13P1, PUDPP2, CTD-2561J22.3, FTH1P11, POLR2CP1, MYRIP, THRAP3P1, NAP1L1P2, DNAAF8, MEMO1P1, RP11-397G5.2, FAM74A4, AC068522.4, CTC-329H14.1,
MYL10, PMP2, VDAC1P4, HK2P1, RPL26P19, WASF4P, TTC23L, MS4A6E, RPL13AP25, IGHV1OR15-3, NPM1P39, RP11-100N21.1, LOXL3, TM2D1, RP5-877J2.1, CSTL1, RP11-526A4.1, KCNG4, ATP8B5P, TRPM3, TAF8, DNAJC24, PRRG2, ZFP91-CNTF, FTH1P12,
RPL36AP48, FGF1, RP11-216N14.7, HSP90AB3P, RP11-228M15.1, ISM1, ACSBG2, ZNF835, RP11-329A14.1, RP11-618P17.4, GALK2, TUBBP2, FCHO2, RP11-548H18.2, CCNP, EVI5, IGHV3-62, IGHV3-74, HEPH, RPL7P21, C20orf144, RP11-548K23.11, MIOS, RUFY2, LPCAT2,
CPEB3, C19orf44, HIP1, TGIF2-RAB5IF, ZNF208, MERTK, PSORS1C1, NPR3, PIH1D2, ZDHHC8BP, CAPS2, MEGF10, PTN, ADCY3, NPY5R, HNRNPA3P6, YWHAZP3, SLC16A4, MORN3, TNNT1, CEP112, ZNF235, RP4-635A23.4, DCLK1, C17orf67,
EXOC3L2, CASP14, C3orf70, SLC9B1, DTWD2, RP11-1281K21.9, IL6STP1, CLVS1, CTD-2319I12.10, PRND, ARHGAP12, CEP63, ETV2, RP11-776K3.1, KAT8, ADAM3A, AC073052.1, ADAMTS20, ZNF540, ELMOD1, PRELID3BP8, IGKV3-7, PSPN, NPHP1, COX6CP5,
RP11-471M2.4, ARL2BPP3, OR2AH1P, EFCAB13, RP11-483E23.7, DISP1, CTD-2336O2.2, ZFAND4, RP11-672A2.7, RP11-702M1.2, TRAPPC2, FPR2, PRR29, CNTN3, CTD-2647E9.1, AC018512.1, RP3-422G23.3, TBX19, FEZ2, FAM197Y1P, CTD-2323K18.3, AC010655.1, RP11-810P12.6, XXBAC-BCX105G6.11, RP11-378N18.1,
TRMT112P1, RP6-43L17.2, AC093162.3, RP11-501H19.2, UBE2Q2P9, RBMY3AP, AC139085.2, RP11-804M7.2, RP11-133N21.12, IGKV3OR2-5, GU182338.2, COX6CP4, TXNDC16, RP3-495O10.1, XXBAC-BPG248L24.12, RP11-366N18.5, RP11-380N8.6, RP11-37O16.8, SPINT5P, USP17L19, AC108868.3, SNTG2, CTD-2564P9.3, OR2BH1P, RP11-1081K18.1,
SFTPA3P, RP11-492M19.3, CRYZL1, AC079987.2, EFHD1, COX6CP11, SHLD2P1, RP11-321E2.12, WBP1LP12, AC079907.1, RP1-138A5.2, VPS37C, USP17L24, USP17L25, USP17L26, RPS28P8, MTND4LP17, RP11-666A1.7, RP11-289I10.3, HFE, RP11-68L18.2, RP11-719C20.1, ABRA, ZNF516, SLC17A5,
RFC3P1, NPW, RP1-202I21.3, RP11-480D4.5, RP11-30P21.2, MS4A6A, RP11-289E15.1, IGHVIV-44-1, RP11-876F14.2, AC024592.12, MRPS36P3, TTYH1, PRDM11, RPL7L1P7, ALDH7A1P4, AC010731.6, ARL2BPP5, PIGQP1, FTLP13, RPL12P49, AC123900.2, BTG4P1, RP11-700E23.3, AC053503.2, MTND1P33,
RP1-197J16.1, RP11-657G5.2, RP3-380C13.2, RPL32P14, CTD-2151A2.2, PHKBP2, RP11-1008M1.1, SPP2, AC091813.2, PCDHB11, RP11-521F1.1, TRDJ1, GU182352.4, RPL34P29, RP11-349A22.3, TRAPPC2P10, SLC66A2P1, CTD-2197M16.1, AP000350.8, KLF7, AC012306.2, TRBJ2-3, RP11-321E2.11, RP11-321E2.10, RPL7AP61,
RP1-72E17.2, SUMO2P5, RP11-822E23.3, RP11-466P24.5, MLANA, DNAJC19P4, MRPL42P3, RP11-116O11.2, ICAM4, RP11-665E10.3, NR2C2, RBMX2P4, RP11-380D15.2, RP11-419C5.3, RP11-43A1.1, CYCSP41, CFTRP2, RP11-1292F20.1, RP11-586D5.3, ABHD17C, RP4-800O15.3, MTATP6P21, XXBAC-BPG16N22.5, MTND4P33, RP11-62C3.10

Transcription factor: L3MBTL4 (L3MBTL histone methyl-lysine binding protein 4)
